Organism: Macaca mulatta
Source: Gene Ontology annotations
Aspect: biological process
Evidence codes: IEA electronic annotation

Genes annotated directly (1):
- DNM1L (dynamin 1 like): involved in, IEA

Further genes annotated to more specific terms (47):
- ACTN3 (actinin alpha 3)
- ANTKMT (adenine nucleotide translocase lysine methyltransferase)
- APP (amyloid beta precursor protein)
- ARL2 (ADP ribosylation factor like GTPase 2)
- ATP5IF1 (ATP synthase inhibitory factor subunit 1)
- ATPSCKMT (ATP synthase c subunit lysine N-methyltransferase)
- BEND3 (BEN domain containing 3)
- C12orf5
- CBFA2T3 (CBFA2/RUNX1 partner transcriptional co-repressor 3)
- DNAJC30 (DnaJ heat shock protein family (Hsp40) member C30)
- EIF6 (eukaryotic translation initiation factor 6)
- EP300 (E1A binding protein p300)
- FBP1 (fructose-bisphosphatase 1)
- FIS1 (fission, mitochondrial 1)
- FLCN (folliculin)
- HDAC4 (histone deacetylase 4)
- HIF1A (hypoxia inducible factor 1 subunit alpha)
- IGF1 (insulin like growth factor 1)
- INS (insulin)
- INSR (insulin receptor)
- JMJD8 (jumonji domain containing 8)
- MLXIPL (MLX interacting protein like)
- NCOR1 (nuclear receptor corepressor 1)
- OGT (O-linked N-acetylglucosamine (GlcNAc) transferase)
- P2RX7 (purinergic receptor P2X 7)
- PARP1 (poly(ADP-ribose) polymerase 1)
- PFKFB1 (6-phosphofructo-2-kinase/fructose-2,6-biphosphatase 1)
- PFKFB2 (6-phosphofructo-2-kinase/fructose-2,6-biphosphatase 2)
- PFKFB3 (6-phosphofructo-2-kinase/fructose-2,6-biphosphatase 3)
- PFKFB4 (6-phosphofructo-2-kinase/fructose-2,6-biphosphatase 4)
- PID1 (phosphotyrosine interaction domain containing 1)
- PPARA (peroxisome proliferator activated receptor alpha)
- PRKACA (protein kinase cAMP-activated catalytic subunit alpha)
- PRKAG1 (protein kinase AMP-activated non-catalytic subunit gamma 1)
- PRKAG2 (protein kinase AMP-activated non-catalytic subunit gamma 2)
- PRKAG3 (protein kinase AMP-activated non-catalytic subunit gamma 3)
- PRXL2C (peroxiredoxin like 2C)
- PSEN1 (presenilin 1)
- SIRT6 (sirtuin 6)
- SLC2A6 (solute carrier family 2 member 6)
- SPHK2 (sphingosine kinase 2)
- SRC (SRC proto-oncogene, non-receptor tyrosine kinase)
- TREM2 (triggering receptor expressed on myeloid cells 2)
- TRIM63 (tripartite motif containing 63)
- TSPO (translocator protein)
- VCP (valosin containing protein)
- ZBTB7A (zinc finger and BTB domain containing 7A)

GO term: regulation of ATP metabolic process
Any process that modulates the frequency, rate or extent of ATP metabolic process.
Identifier: GO:1903578
Synonyms: regulation of ATP metabolism
Parent terms: is a regulation of purine nucleotide metabolic process
Regulates: regulates ATP metabolic process
Child terms with annotated genes: regulation of glycolytic process (35); negative regulation of ATP metabolic process (17); positive regulation of ATP metabolic process (17); regulation of ATP biosynthetic process (9)
